Organism: Mus musculus
Source: Mouse Genome Informatics, Mammalian Phenotype annotations of single-gene genotypes

Genes whose perturbation gives this phenotype (1):
- Efna5 (ephrin A5): Efna5<tm1Ddmo>/Efna5<tm1Ddmo> PMID:26672804

Phenotype: increased cumulus expansion
greater ability of the ovarian cumulus cells to secrete an extensive extracellular matrix required for successful fertilization
Identifier: MP:0011700
Synonyms: increased ovarian cumulus expansion; increased ovarian cumulus growth
Parent terms: is a abnormal cumulus expansion
